cerebellar granular layer morphogenesis
Rattus norvegicus, Gene Ontology annotations

The process in which the anatomical structure of the cerebellar granular layer is generated and organized. The granular layer is the innermost layer of the cerebellar cortex. This layer contains densely packed small neurons, mostly granule cells. Some Golgi cells are found at the outer border. Granule neurons send parallel fibers to the upper molecular layer, where they synapse with Purkinje cell dendrites. Mossy fibers from the pontine nuclei in the white matter synapse with granule cell axons, Golgi cell axons and unipolar brush interneuron axons at cerebellar glomeruli in the granule cell layer.

Identifier: GO:0021683
Parent terms: is a anatomical structure morphogenesis; part of cerebellar granular layer development; part of cerebellar cortex morphogenesis
Child terms with annotated genes: cerebellar granular layer formation (13); cerebellar granular layer structural organization (1)
Aspect: biological process
Evidence codes: ISO sequence orthology

Genes annotated directly (1):
- Serpine2 (serpin family E member 2): acts upstream of or within, ISO

Further genes annotated to more specific terms (14):
Atp2b2, Cbln1, Ccdc134, Grid2, Kif14, Kndc1, Mtpn, Nfix, Nrxn1, Ophn1, Prox1, Top2a, Ulk1, Wnt7a
